Organism: Xenopus laevis
Source: Alliance of Genome Resources disease annotations
Evidence codes: IEA electronic annotation

Associated genes (1):
- terb1.L (telomere repeat binding bouquet formation protein 1 L homeolog): implicated via orthology, IEA based on TERB1 (Hsa)

Disease: spermatogenic failure 60
A spermatogenic failure that is characterized by male infertility due to nonobstructive azoospermia that has material basis in homozygous or compound heterozygous mutation in the TERB1 gene on chromosome 16q22.1.
Identifier: DOID:0112355
Synonyms: SPGF 60; SPGF60
Parent terms: is a autosomal recessive disease; is a spermatogenic failure; is a azoospermia
